GO term: ATP-dependent chromatin remodeler activity
Species: Homo sapiens
Database: Gene Ontology annotations
Description: An activity, driven by ATP hydrolysis, that modulates the contacts between histones and DNA, resulting in a change in chromosome architecture within the nucleosomal array, leading to chromatin remodeling.
Identifier: GO:0140658
Synonyms: ATP hydrolysis-dependent chromatin remodeler activity; ATP-dependent chromatin remodeller activity; ATPase-dependent chromatin remodeler activity
Parent terms: is a ATP-dependent activity, acting on DNA
Child terms with annotated genes: ATP-dependent histone chaperone activity (3); histone octamer slider activity (6)
Aspect: molecular function
Evidence codes: IBA biological aspect of ancestor; IDA direct assay; IEA electronic annotation; IMP mutant phenotype; ISS sequence or structural similarity; NAS non-traceable author statement

Genes annotated directly (25):
- SMARCB1 (SWI/SNF related BAF chromatin remodeling complex subunit B1): enables, IDA PMID:8895581
- SMARCA4 (SWI/SNF related BAF chromatin remodeling complex subunit ATPase 4): enables, IDA PMID:8895581; IEA; ISS (part of transcription initiation-coupled chromatin remodeling; part of positive regulation of cold-induced thermogenesis; occurs in brown adipocyte; occurs in nucleus) PMID:34910916
- CHD4 (chromodomain helicase DNA binding protein 4): enables, IDA PMID:28977666; IBA
- MORC2 (MORC family CW-type zinc finger 2): enables, IDA PMID:23260667
- SMARCD2 (SWI/SNF related BAF chromatin remodeling complex subunit D2): enables, IDA PMID:8895581; IEA
- SMARCE1 (SWI/SNF related BAF chromatin remodeling complex subunit E1): enables, IDA PMID:8895581
- SMARCD1 (SWI/SNF related BAF chromatin remodeling complex subunit D1): enables, IDA PMID:8895581; IEA
- SMARCD3 (SWI/SNF related BAF chromatin remodeling complex subunit D3): enables, IDA PMID:8895581; IEA
- SMARCAD1 (SNF2 related chromatin remodeling ATPase with DExD box 1): enables, IMP PMID:22960744
- SRCAP (Snf2 related CREBBP activator protein): contributes to, IDA PMID:16634648 | enables, IDA PMID:17617668; IEA
- CHD1L (chromodomain helicase DNA binding protein 1 like): enables, IDA PMID:29220652; IDA PMID:29220653; IDA PMID:33357431; IDA PMID:34210977; 2 more
- CHD8 (chromodomain helicase DNA binding protein 8): enables, IDA PMID:18378692; IBA
- HELLS (helicase, lymphoid specific): enables, ISS; IBA; IEA
- HLTF (helicase like transcription factor): enables, IDA PMID:1994885
- SMARCA1 (SNF2 related chromatin remodeling ATPase 1): contributes to, IDA PMID:15640247 | enables, IDA PMID:15640247; IEA
- SMARCC2 (SWI/SNF related BAF chromatin remodeling complex subunit C2): enables, IDA PMID:8895581; IEA
- ATRX (ATRX chromatin remodeler): enables, IDA PMID:12953102
- ARID2 (AT-rich interaction domain 2): enables, IDA PMID:8895581
- ARID1A (AT-rich interaction domain 1A): enables, IDA PMID:8895581
- CHD3 (chromodomain helicase DNA binding protein 3): enables, IDA PMID:28977666; IDA PMID:30397230; IBA
- CECR2 (CECR2 histone acetyl-lysine reader): enables, IDA PMID:15640247
- ERCC6 (ERCC excision repair 6, chromatin remodeling factor): enables, IMP PMID:29203878; IDA PMID:9565609; IBA
- SMARCC1 (SWI/SNF related BAF chromatin remodeling complex subunit C1): enables, IDA PMID:8895581; IEA
- SMARCA5 (SNF2 related chromatin remodeling ATPase 5): enables, IMP PMID:15543136; IDA PMID:23911928; IEA
- INO80 (INO80 complex ATPase subunit): enables, IEA

Genes annotated directly: enables, IBA (6):
- CHD1 (chromodomain helicase DNA binding protein 1)
- CHD6 (chromodomain helicase DNA binding protein 6)
- CHD2 (chromodomain helicase DNA binding protein 2)
- CHD7 (chromodomain helicase DNA binding protein 7)
- CHD5 (chromodomain helicase DNA binding protein 5)
- RAD54L2 (RAD54 like 2)

Complexes and other annotated entities (49):
- B-WICH chromatin remodelling complex: enables, NAS PMID:12769854
- Brain-specific SWI/SNF ATP-dependent chromatin remodeling complex, ARID1A-SMARCA2 variant: enables, NAS PMID:10078207
- Brain-specific SWI/SNF ATP-dependent chromatin remodeling complex, ARID1A-SMARCA4 variant: enables, NAS PMID:10078207
- Brain-specific SWI/SNF ATP-dependent chromatin remodeling complex, ARID1B-SMARCA2 variant: enables, NAS PMID:10078207
- Brain-specific SWI/SNF ATP-dependent chromatin remodeling complex, ARID1B-SMARCA4 variant: enables, NAS PMID:10078207
- CERF chromatin remodelling complex, SMARCA1 variant: enables, IDA PMID:15640247
- CHRAC chromatin remodeling complex: enables, IDA PMID:10880450
- DAXX-ATRX histone H3-specific chaperone complex: enables, NAS PMID:26340527
- Embryonic stem cell-specific SWI/SNF ATP-dependent chromatin remodeling complex: enables, NAS PMID:10078207
- GBAF (SWI/SNF) ATP-dependent chromatin remodeling complex, ACTL6A-BICRA-SMARCA2 variant: enables, NAS PMID:29374058
- GBAF (SWI/SNF) ATP-dependent chromatin remodeling complex, ACTL6A-BICRA-SMARCA4 variant: enables, NAS PMID:29374058
- GBAF (SWI/SNF) ATP-dependent chromatin remodeling complex, ACTL6A-BICRAL-SMARCA2 variant: enables, NAS PMID:29374058
- GBAF (SWI/SNF) ATP-dependent chromatin remodeling complex, ACTL6A-BICRAL-SMARCA4 variant: enables, NAS PMID:29374058
- GBAF (SWI/SNF) ATP-dependent chromatin remodeling complex, ACTL6B-BICRA-SMARCA2 variant: enables, NAS PMID:29374058
- GBAF (SWI/SNF) ATP-dependent chromatin remodeling complex, ACTL6B-BICRA-SMARCA4 variant: enables, NAS PMID:29374058
- GBAF (SWI/SNF) ATP-dependent chromatin remodeling complex, ACTL6B-BICRAL-SMARCA2 variant: enables, NAS PMID:29374058
- GBAF (SWI/SNF) ATP-dependent chromatin remodeling complex, ACTL6B-BICRAL-SMARCA4 variant: enables, NAS PMID:29374058
- INO80 chromatin remodeling complex: enables, IDA PMID:21303910
- MBD2/NuRD nucleosome remodeling and deacetylase complex: enables, IDA PMID:9790534
- MBD3/NuRD nucleosome remodeling and deacetylase complex: enables, IDA PMID:9790534
- Muscle cell-specific SWI/SNF ATP-dependent chromatin remodeling complex, ACTL6A-ARID1A-SMARCA2 variant: enables, NAS PMID:10078207
- Muscle cell-specific SWI/SNF ATP-dependent chromatin remodeling complex, ACTL6A-ARID1A-SMARCA4 variant: enables, NAS PMID:10078207
- Muscle cell-specific SWI/SNF ATP-dependent chromatin remodeling complex, ACTL6A-ARID1B-SMARCA2 variant: enables, NAS PMID:10078207
- Muscle cell-specific SWI/SNF ATP-dependent chromatin remodeling complex, ACTL6A-ARID1B-SMARCA4 variant: enables, NAS PMID:10078207
- Muscle cell-specific SWI/SNF ATP-dependent chromatin remodeling complex, ACTL6B-ARID1A-SMARCA2 variant: enables, NAS PMID:10078207
- Muscle cell-specific SWI/SNF ATP-dependent chromatin remodeling complex, ACTL6B-ARID1A-SMARCA4 variant: enables, NAS PMID:10078207
- Muscle cell-specific SWI/SNF ATP-dependent chromatin remodeling complex, ACTL6B-ARID1B-SMARCA2 variant: enables, NAS PMID:10078207
- Muscle cell-specific SWI/SNF ATP-dependent chromatin remodeling complex, ACTL6B-ARID1B-SMARCA4 variant: enables, NAS PMID:10078207
- Neural progenitor-specific SWI/SNF ATP-dependent chromatin remodeling complex, ARID1A-SMARCA2 variant: enables, NAS PMID:10078207
- Neural progenitor-specific SWI/SNF ATP-dependent chromatin remodeling complex, ARID1A-SMARCA4 variant: enables, NAS PMID:10078207
- Neural progenitor-specific SWI/SNF ATP-dependent chromatin remodeling complex, ARID1B-SMARCA2 variant: enables, NAS PMID:10078207
- Neural progenitor-specific SWI/SNF ATP-dependent chromatin remodeling complex, ARID1B-SMARCA4 variant: enables, NAS PMID:10078207
- Neuron-specific SWI/SNF ATP-dependent chromatin remodeling complex, ARID1A-SMARCA2 variant: enables, NAS PMID:10078207
- Neuron-specific SWI/SNF ATP-dependent chromatin remodeling complex, ARID1A-SMARCA4 variant: enables, NAS PMID:10078207
- Neuron-specific SWI/SNF ATP-dependent chromatin remodeling complex, ARID1B-SMARCA2 variant: enables, NAS PMID:10078207
- Neuron-specific SWI/SNF ATP-dependent chromatin remodeling complex, ARID1B-SMARCA4 variant: enables, NAS PMID:10078207
- NuRF chromatin remodeling complex: enables, IDA PMID:14609955
- Polybromo-associated SWI/SNF ATP-dependent chromatin remodeling complex, ACTL6A variant: enables, NAS PMID:10078207
- Polybromo-associated SWI/SNF ATP-dependent chromatin remodeling complex, ACTL6B variant: enables, NAS PMID:10078207
- RSF complex: enables, IDA PMID:12972596
- SRCAP chromatin remodeling complex: enables, NAS PMID:16634648
- SWI/SNF ATP-dependent chromatin remodeling complex, ACTL6A-ARID1A-SMARCA2 variant: enables, NAS PMID:10078207
- SWI/SNF ATP-dependent chromatin remodeling complex, ACTL6A-ARID1A-SMARCA4 variant: enables, NAS PMID:10078207
- SWI/SNF ATP-dependent chromatin remodeling complex, ACTL6A-ARID1B-SMARCA2 variant: enables, NAS PMID:10078207
- SWI/SNF ATP-dependent chromatin remodeling complex, ACTL6A-ARID1B-SMARCA4 variant: enables, NAS PMID:10078207
- SWI/SNF ATP-dependent chromatin remodeling complex, ACTL6B-ARID1A-SMARCA2 variant: enables, NAS PMID:10078207
- SWI/SNF ATP-dependent chromatin remodeling complex, ACTL6B-ARID1A-SMARCA4 variant: enables, NAS PMID:10078207
- SWI/SNF ATP-dependent chromatin remodeling complex, ACTL6B-ARID1B-SMARCA2 variant: enables, NAS PMID:10078207
- SWI/SNF ATP-dependent chromatin remodeling complex, ACTL6B-ARID1B-SMARCA4 variant: enables, NAS PMID:10078207

Further genes annotated to more specific terms (4):
DAXX, MYD88, RSF1, SMARCA2
